Organism: Homo sapiens
Source: Comparative Toxicogenomics Database

Marker or mechanism genes (10):
- TMEM70 (transmembrane protein 70): PMID 27914986
- MKI67 (marker of proliferation Ki-67): PMID 31939706
- A2M (alpha-2-macroglobulin): PMID 15509519
- CTNNB1 (catenin beta 1): PMID 21147764
- HRAS (HRas proto-oncogene, GTPase): PMID 8200073
- PTEN (phosphatase and tensin homolog): PMID 27022031
- UBE2E2 (ubiquitin conjugating enzyme E2 E2): PMID 27914986
- NR1I3 (nuclear receptor subfamily 1 group I member 3): PMID 25656644
- CDKN1B (cyclin dependent kinase inhibitor 1B): PMID 17620307
- CYP3A23-3A1: PMID 10959800

Disease: Adenoma, Liver Cell
Identifier: MESH:D018248
